microRNA set: DNA replication factor A complex (GO:0005662)
Species: Mus musculus
Database: miEAA, GO Annotations indirect mature

microRNAs (15):
mmu-miR-1195, mmu-miR-1199-5p, mmu-miR-1904, mmu-miR-1950, mmu-miR-298-5p, mmu-miR-3071-5p, mmu-miR-3089-5p, mmu-miR-3097-3p, mmu-miR-509-5p, mmu-miR-5119, mmu-miR-544-3p, mmu-miR-709, mmu-miR-717, mmu-miR-804, mmu-miR-876-5p
